Organism: Homo sapiens
Source: Harmonizome dataset CCLE Cell Line Gene Expression Profiles
Set type: cell line
Association: gene-cell line associations by differential expression of gene across cell lines
Measurement: gene expression by microarray

High expression (632):
IL17F, ZBED2, IFNL1, CFAP53, ZC3H11A, TKTL2, CLCA3P, RBBP5, HUS1B, MTR, ARL8A, EXOC8, ANKRD22, NSL1, TAC4, PPP1R15B, LRG1, TMPRSS11D, LOC100289230, GZMB, GPLD1, BLTP3B, SRD5A3, CCDC125, MICB,
LOC100130548, SNTG1, CCDC152, CEP120, G0S2, INTS7, TMEM260, DMRT1, ABCA13, ZNF182, VAMP4, ZBTB37, CACNA2D3, LOC151484, ANGEL2, SEC24B-AS1, DAPP1, CCL27, C9orf72, GPKOW, KIF14, LY96, OR10H1, ZBTB43, NUCKS1,
LOC286114, CCDC169, LOC100130111, KIF21B, SMYD2, UBQLN2, C1orf94, HAVCR2, ELK4, CCDC185, ASCC3, PPM1N, AIM2, RNF213, FAM50B, LOC100505835, PHF11, GARIN4, FYCO1, RAB29, MMP20, SLC22A1, TEX29, LOC100507389, NYAP2,
SLC5A7, PRF1, IL10, TIGD4, ZFP42, EXOC2, INSL3, ALPK1, GRM1, MATN1, ABCC9, SNRNP48, LOC100130452, SEC24A, LOC647323, LYSMD3, TTN, FIGNL1, OR2F1, LRIF1, RLIM, GLP1R, SPRTN, KLHL12, PFKFB3,
GBP2, PRPF38B, WWTR1-AS1, DEPDC1B, NEK2, CYBC1, BASP1-AS1, SEPTIN7P2, MED7, TEX13A, IL26, KIF20B, SLC26A4, MYORG, TRAV13-2, SHOC1, RAB33A, ACBD3, PALM2AKAP2, ANP32E, WDR41, NIBAN1, CSF1R, PWRN1, PMAIP1,
IL18RAP, DNAJB14, CASP4, LOC100288123, CDC14B, DNAJC6, CACNA1S, MIR29C, NAPSA, ZNF280C, PGS1, TTBK2, GSC, SLC17A2, CLEC4F, LOC731424, FAM161B, BRWD3, FAM47A, ENKUR, CRADD, LOC100507419, WAS, USP43, GCNA,
ERI1, NDST2, ACOT12, IL1R2, TARS3, GJD2, CELA3B, LINC00520, ABRACL, TEX19, BATF3, MITD1, STRIP2, DAOA, KCNA10, SPATA1, FLVCR1, TIMM17B, NKAP, LOC284632, SLC41A1, LOC643733, NUF2, POC1B, METTL15,
FAM238C, UBE2T, PSPH, GORAB, FLYWCH1, LY86-AS1, MTHFD2, TRAF3IP3, FIGLA, ALK, ZBTB46, OMA1, TM6SF1, ALG13, PATE1, TPRG1, RRM2B, TATDN3, CENPH, NMUR1, MYF6, LINS1, GYG1, MYADML2, PGPEP1,
KLHL1, DICER1-AS1, USH2A, SMG7-AS1, RBM12B, NOD2, KLHL6, DESI2, H2AZ1, CYTIP, USP32, GALM, LOC100506834, ADIPOR1, MYBPC2, LRRCC1, LARS2, ANKRA2, GYS2, RORA, KRABD5, GOT1L1, ENPP7, TBC1D31, IL22,
IL2RA, IRF2, SMNDC1, HLA-DPB1, SAXO1, CMAHP, ALLC, HCG27, ZBED6, IFNK, POM121L9P, UBLCP1, GRIK4, LINC00184, LINC01588, YOD1, GLB1L3, ARHGEF10, PPP2R5A, RAP2C, TTC29, ERC2, INTS2, DENND6A, TRPC3,
GPBP1, OLAH, ANO3, CHCT1, EOMES, RABIF, TRDN, SOFU1, LINC00290, LOC100129104, TRPM8, GK, SPAG8, MYO1G, BPNT1, PREX1, RPS6KC1, ANAPC10, CETN3, F13B, RCAN2, RIPK1, MEP1B, HECA, DLGAP5,
ERC2-IT1, AMELX, DSPP, LPGAT1, CFI, HTATSF1P2, LOC100507630, TIPRL, HCG26, SRP9, UFL1, COX7B, LPAL2, GPR84, S1PR1, SP140, GPRIN3, SEPSECS, GLUD1, NLRP8, ZDBF2, LOC400548, C1QC, IFI16, SLA,
RAET1E, TMC1, DGCR5, XIAP, LOC100128176, FUT5, HLA-DRB6, FGF13, CTBS, FNIP2, CFAP95, LOC284561, NEIL3, ZCCHC10, THUMPD1, GRIPAP1, SNORA74A, TEX11, IQCF6, ZC3HAV1, AMER2, SERPINA1, SYTL3, LINC02907, FRA10AC1,
TEX35, ADIG, SEC31B, UBE2D3, SMIM10, KLKB1, KLHL10, TMEM65, XAGE3, ERCC6L2, PPID, SMPDL3A, ZBTB20-AS1, ZNF236, SDHAF4, LOC100289098, STXBP3, MDM2, IL23R, AQP9, DHRS7C, JAK3, STX11, LOC340107, MXD3,
PHYKPL, CD226, RCOR3, RNF187, KATNBL1, FAM47B, RORC, MTM1, OR2L2, LOC100507403, LILRA4, NEUROG2, MAP3K20-AS1, TRMT1L, CD2, TRMT6, IL2RB, YIPF4, UBE2A, SQOR, XRN1, LIN9, CFH, RHOXF1, LOC100506790,
PZP, MKRN7P, RSL24D1, FARS2, QTGAL, CEP55, AGGF1, IL31RA, SLC16A7, NAPSB, PLG, PDCL2, HMGN5, RYR2, PRM1, GIPC3, INS, TRHR, SIGLEC9, MCTP2, MIF4GD, HAO2, TRIML1, SCAND3, LEMD1,
KYAT3, ZFYVE28, PDE4D, CBLIF, MYL12A, CCDC71L, KPNA2, EPRS1, QNG1, TRIM38, TNFRSF8, CARS1, C5orf34, LOC100130331, TEKT3, HLA-DQB2, CRP, RPP30, DPP4, LCORL, VWA5A, PSMD10, NTPCR, CCSER2, TMPRSS3,
TENM1, ANKEF1, TPPP2, NAMPT, ACKR5, AASS, ALB, SPACA3, IRAK4, IL1RAP, C14orf180, TTC39B, NNT, PCDH11Y, DOK5, SFXN1, MORF4L2, ART3, MAPKAPK2, MORN1, HUWE1, NLRC4, IQCF4P, CENPK, GPR65,
MBOAT1, NRIP2, ONECUT3, GP5, CHRD, CTH, JMY, ITK, CASP1, ADAMTS17, H2AC16, FBXO38, KCTD18, PSTPIP1, SH2D2A, DPY19L1, CFAP52, HSPA1L, RHEBL1, HS6ST2, TASOR, KBTBD3, GZMH, IZUMO1, NINJ2,
CCNG1, SLTM, CHORDC1, UTS2B, NTAQ1, LOC284080, MSH3, HPF1, RCBTB1, IGHV1-2, UXT, LRTM1, C20orf173, SCYL3, ZKSCAN1, TNXB, TAF8, CFAP100, POU3F4, IMPG2, CASC15, F2R, FAM215A, IL3, CCNA1,
ZNF41, IPO9, VWA3A, KBTBD11, FAXC, RAD50, GJD4, KIRREL2, INTS6L, MARCHF1, TIMM17A, EIF4E, HUS1, IPCEF1, RUBCNL, GPSM3, PJA2, TBC1D25, HJV, EIF2D, PDE4DIP, FSTL5, GCNT7, MCTS1, LYPLAL1,
DYRK3, INTS10, KDSR, LHX4, CYP4F8, LINC00314, PLD1, CNTFR, NFIL3, FYB2, C6orf118, RBFOX3, RBM15, GPR68, OTOGL, IL19, NEDD1, PCBD2, THPO, COL6A5, HERC5, DNAJC24, USP45, IFNA21, TRAF3IP2-AS1,
RBMY3AP, DEFA5, H6PD, TLE3, AFG2A, PDX1, ALDH8A1, HOXD12, CCDC3, RASAL3, ROR2, XPOT, KRTAP10-11, SBNO2, CASS4, MYBPC3, BRCA2, CCDC178, EAF1, SNORD8, DYDC1, SCT, ETAA1, CACYBP, C6orf62,
CDC42BPA, APAF1, IL7, CACNG2, RSPH6A, G2E3, CCDC85A, INTS6-AS1, BBS9, MYH11, TRAV20, HMHB1, FRMD4B, C1orf74, COL4A3, EGFEM1P, TTC8, FCRL3, DENND1B, CDKL3, HDC, GRIN2C, CEP44, AQP2, CDKN1A,
SLC25A12, PODNL1, C1GALT1, AKAP7, SMR3A, SEMG2, LRTM2, STX1B, HERPUD2, MIR9-2HG, CEP57L1, ATP6V0A4, SPC25, ATP2B4, LOC100506504, TMEM132E, FAM186B, TSPEAR-AS2, IFIT2, SH2D6, PNLIPRP3, GPR132, DDX59, RAB3GAP2, LOC100506999,
RAPSN, ADD2, USP36, STAG2, ZAN, NHLRC2, HDAC4

Low expression (450):
REXO4, TIMM8B, SMYD5, ATAD3B, TARBP1, WDR74, URM1, CCDC86, ZNF441, LMTK1, ZNF586, MRTO4, GRWD1, JPT2, TMEM97, SURF2, NCLN, TMX2, EARS2, ZNF440, MED22, SEMA6C, SPRYD4, CPNE2, METTL1,
POLR3C, DNMT3A, ZMYND19, SLC12A9, ZBTB8A, PFKFB2, PCBP1-AS1, TEX261, DPH2, ZFPL1, DPM2, MANBAL, MIRLET7BHG, CYP11B2, MTMR8, NDUFC2, BID, CTPS1, RTEL1, QPCTL, KAT2A, KCNV1, TRMT2A, UTP20, PI16,
PPAN, TWNK, CTDSP2, WDR88, ABCC12, AKT1S1, UTP4, AAMP, HM13, DNAJC11, ORMDL3, DDX18, ERLIN1, PPP5C, RRP1, MRPS12, SQLE, SLC22A31, RAD51D, TMEM151A, PXMP4, NAT10, RHOT2, FNDC4, NSF,
ERGIC3, CSN1S1, FKSG29, MLLT1, UBTF, ZNF670, ZNF548, EMD, ZNF488, IFRD2, PRSS53, RP9P, MTG1, TMEM222, LSG1, PUS7, FOXO3, ZNHIT2, ZNF282, ZNF235, TSC22D1-AS1, KIF13A, GPATCH4, G6PD, SURF6,
MEPE, PPRC1, OR11A1, LINC02880, CAD, PHB1, TBL2, C1orf159, BYSL, CLN6, ITFG2, RHCE, PHGDH, RBPJ, SLC25A10, HMX1, MRGPRX3, CLUH, BCL7A, B4GALT2, DDX31, NMT1, DUOXA2, ZNF611, GTF3C2,
NAA40, MPI, URB2, INF2, PRPF31, RNF126, DSTNP2, MFSD12, EIF6, MTCL2, PUM3, CYB5R3, SLC35E3, CCR9, ZNF383, PPIL2, MEX3D, GSS, THAP8, HDLBP, NOLC1, MRPS2, ALDH1A2, PRKY, RPL22,
ARFGAP2, RELT, POP5, ACAD9, SPNS1, AP2M1, SMG5, PATZ1, DNAJC30, IRAK1, SERPINA3, TOMM34, CYP4F2, HDHD5-AS1, IYD, KATNB1, TMEM201, LTBP3, TCTA, TNNC2, SARS2, VAPB, NPPA, ARFRP1, ZNF574,
SLC38A7, FBXW5, NOL6, CIDEA, BGN, VSTM2L, SH3GL1, MGC15705, CXXC5, ZNF875, NUDT16L1, MIR1915HG, PRMT1, SERTAD2, RFNG, SMG9, NOP56, AXIN1, MYLK-AS1, GPR135, TRUB2, MISP, GPR101, ZNF428, RBM19,
ST6GALNAC6, COQ2, DDX56, PSKH1, IDH2, RAB1B, COMMD9, ABHD12, ANAPC5, EIF4G1, ETV2, MTCH2, UNC119, POLR3H, CTF1, RPN2, ZNF526, PIGU, TRAF4, VAV2, LRPPRC, POLR2E, ZGPAT, ZNF16, MFN2,
LOC200772, MCAT, NDST1, OR2C3, ZBED1, ISOC2, RRS1, CDK5RAP3, PCDHGB5, ZNF385B, HYAL6P, BLCAP, ITPA, NUMA1, DDX51, TMEM203, UNC93B1, CDON, CAMKK1, ZBTB47, PHKG2, DFFA, IMP3, SNHG11, PSMD3,
WFDC1, DDX1, FAM3A, COPS7A, TCF7, ASB5, AUP1, SH3KBP1, RNF40, BEND3, PFN4, RITA1, PMPCA, FARSA, MYBBP1A, ARPC4, LMF2, POLDIP2, SLC25A39, GANAB, ZNF324, TTLL4, ZNF571, RAPGEFL1, MYO19,
USP6NL, PPP2R1A, EML4, PYCR3, SLC9A7, PLEKHG4, KIAA1549L, KLF3, ERF, COA4, ZSCAN5A, WDR77, PRPF19, PRMT5, EIF3B, OGFRL1, PIGS, OR7A10, HOTTIP, NLE1, PPME1, NLK, NOXA1, TLCD3B, ZNF175,
TCTN3, ZFY, ZNF660, ZNF771, CHMP6, ZNF252P, B3GALT6, DSCR10, DIP2B, ST3GAL4, ZNF343, MYL10, ZNF329, TFB2M, PEMT, RALY, ZNF57, NAA60, TOM1L1, SEPTIN11, SPOUT1, PSAP, ADAM30, COA7, SNU13,
TFDP2, SETD1A, SELENON, FMO5, FLJ22184, WDR73, TBC1D14, JMJD4, GPX4, GYS1, CNMD, DHCR24, SLC25A11, NOP2, CELF3, CTNS, C12orf43, PIK3R2, SERTM1, LRP6, NIFK, ZNF585B, ATG13, PDK2, BRMS1,
ACAP3, DGCR8, SNTA1, TFRC, PDCD11, PCDHA9, XPO6, CYREN, AP4M1, ALG3, CD1A, NEK6, ZNF468, MAT2A, TBC1D9, DDX19A, PRRG2, IPO13, NT5C, ALG12, RASGRF1, WNT10B, EXOC7, CDIPT, MGAT5,
TSEN54, ABCA11P, PEX10, COG4, COLGALT1, TRIM68, ABCF3, LETM1, CD200, CAPN6, SPACA6, PRODH, ALDH4A1, RALYL, COX7A1, DACT3, KLF16, SGTA, CYP2A7, ARHGAP1, DYNLT3, NEK8, LZTFL1, ZNF136, BLTP2,
CDK4, MGAT5B, KIDINS220, IDH3G, GTPBP6, SPPL3, E2F4, SLC5A6, TFAP4, SWAP70, ZNF787, PDIA3, TMEM120B, CLXN, DOLK, ZNF560, POLR1A, POMGNT2, SMPD2, SAC3D1, ZNF708, TMEM218, DBNL, CDC42EP2, CYB5D1,
BCKDHB, SUPT6H, ZC3H10, PITPNM2, HSPBP1, GLYR1, JMJD8, LUZP4, DOLPP1, BCKDK, BAD, PIP5K1C, ERCC2, CHL1-AS2, LOC100506929, FBXO25, ANAPC7, ZNF100, ALKBH4, AP1B1, SLC38A12, DEXI, IRS2, PHETA1, GRN

Set: SUPM2
Human anaplastic large cell lymphoma (ALCL) cell line; derived from the cerebrospinal fluid of a 5-year-old girl with refractory malignant histiocytosis. (BRENDA Tissue and Enzyme Source Ontology, BTO_0004775)
